PMC6701981 F1
Homo sapiens, Enrichr library PFOCR Pathways 2023

Study: PMC6701981
Set type: genes read from a pathway figure of a published paper
Resource: https://pfocr.wikipathways.org/

Genes (14):
AR, BCAT2, GHR, IGF1, IGF1R, IRS1, JAK2, KLF15, MSTN, SMAD2, SMAD3, SOCS3, STAT3, TFEB
